DNA-templated DNA replication maintenance of fidelity
Candida albicans SC5314, Gene Ontology annotations

A DNA metabolic process that prevents or corrects errors to ensure that DNA is replicated accurately. Errors can be corrected either by intrinsic DNA polymerase proofreading activity or via mismatch repair.

Identifier: GO:0045005
Synonyms: DNA-dependent DNA replication maintenance of fidelity; maintenance of fidelity involved in DNA-dependent DNA replication
Parent terms: is a DNA metabolic process; part of DNA-templated DNA replication
Child terms with annotated genes: replication fork processing (18); replication fork arrest (2); DNA replication proofreading (2); mismatch repair involved in maintenance of fidelity involved in DNA-dependent DNA replication (1); cell cycle DNA replication maintenance of fidelity (10)
Aspect: biological process
Evidence codes: IEA electronic annotation

Genes annotated directly (2):
- CAALFM_C201240CA (uncharacterized protein): acts upstream of or within, IEA
- CTF18 (Ctf18p): acts upstream of or within, IEA

Further genes annotated to more specific terms (23):
CAALFM_C600540WA CAALFM_CR00060CA CAC2 RNH35 POL3 CAALFM_CR10180WA CSM3 CAALFM_C112840WA POL2 SMT3 YBL053 CAALFM_C305010CA RPN10 PIF1 RAD50 CAALFM_C600770CA RAD51 RAD52 CAALFM_C400460CA DNA2 MPH1 CAALFM_C205220CA MMS22
